# generation of ovulation cycle rhythm

Organism: Homo sapiens
Source: Gene Ontology annotations
Aspect: biological process
Evidence codes: IEA electronic annotation

The process which controls the timing of the type of sexual cycle seen in female mammals.

Genes annotated directly (1):
- NPY5R (neuropeptide Y receptor Y5): involved in, IEA

Identifier: GO:0060112
Synonyms: generation of estrus cycle rhythm; generation of oestrus cycle rhythm
Parent terms: is a ovulation cycle process
